# pallor

Organism: Mus musculus (genes given as human orthologs)
Source: Harmonizome dataset MPO Gene-Phenotype Associations
Set type: phenotype
Association: gene-phenotype associations from phenotyping studies of knockout mice
Measurement: association by various assays depending on phenotype

Abnormally pale skin. (Human Phenotype Ontology, HP_0000980)

Genes (161):
AGO2, AIP, AKT1, ALAS2, ANK1, ARAP3, ARID3A, ATE1, BIRC6, BLM, BRD1, CBFB, CCBE1, CDH1, CDH5, CHD2, CREBBP, CRKL, CUL4B, DBT, E2F4, EDARADD, ELOA, ELP1, EPO,
ERN1, F2, F3, F5, FBXO45, FBXW7, FERMT3, FGF9, FKBP1A, FSHR, FST, GATA1, GATA4, GFI1B, GNA13, GRK2, GSC, GTF2IRD1, HAP1, HK1, HLX, HOXB4, HSPA5, ICMT, IKZF1,
ILK, ITGB1, JAK2, JMJD6, JUP, KAT6A, KIT, KITLG, KLF1, KLF6, KRAS, KRT9, LAMA4, LHX2, LIG1, LMF1, LMO2, LMO4, LPL, LSR, MAEA, MAP2K4, MAPK14, MAPK7, MDM4,
MED31, MEIS1, MGAT1, MORF4L1, MYB, MYH11, NCOA6, NCOR1, NF1, NFATC1, NFE2, NFE2L1, NPM1, NPRL3, NSDHL, P4HA1, PAK4, PAXIP1, PBX1, PCK1, PDCD10, PDGFRB, PDS5B, PINX1, PKD1,
PKNOX1, PLK2, PLVAP, PNPLA6, POLB, POU2F1, PPP1R15B, PRDM6, PRKDC, PROS1, PTGER4, PTPRB, RAF1, RASA3, RASIP1, RB1, RB1CC1, RHBDF1, RUNX1T1, RXRA, SCG5, SCNN1G, SENP1, SLC11A2, SLC19A1,
SLC20A1, SLC25A37, SLC40A1, SLC4A1, SLC4A4, SMAD7, SOD2, SPTA1, TAB2, TAL1, TBK1, TCF21, TFPI, TFRC, TLL1, TMOD3, TMPRSS6, TNIP1, TNRC6A, TP53, TPH1, TRIM71, TSC1, TSC2, TTC7A,
TULP3, XBP1, XIRP2, XPA, YBX1, YY1, ZFP36L2, ZFPM1, ZFPM2, ZMIZ1, ZNF148

Link: http://www.informatics.jax.org/searches/Phat.cgi?id=MP:0003717
